response to interleukin-1 (GO:0070555)
Homo sapiens, miEAA, GO Annotations mature

microRNAs (3):
- hsa-miR-101-3p
- hsa-miR-142-3p
- hsa-miR-204-5p
